microRNA set: Irs1
Species: Mus musculus
Database: miEAA, miRTarBase mature

microRNAs (5):
mmu-miR-139-5p, mmu-miR-758-3p, mmu-miR-145a-5p, mmu-miR-7b-5p, mmu-miR-126a-3p
